# myofibroblast differentiation

Organism: Sus scrofa
Source: Gene Ontology annotations
Aspect: biological process
Evidence codes: IEA electronic annotation

The process in which an undifferentiated cell acquires the features of a myofibroblast cell.

Genes annotated directly (1):
- TGFBR1 (transforming growth factor beta receptor 1): involved in, IEA

Identifier: GO:0036446
Synonyms: myofibroblast cell differentiation
Parent terms: is a cell differentiation
